# SOX9 (SRY-box transcription factor 9) (part 1 of 3)

Organism: Homo sapiens
Source: GTRD 20.06
Method: at least one ChIP-seq meta-cluster of the factor in the promoter, -1000 to +100 bp from the transcription start site

Bound genes (8409):
NXPE3, ACOX1, LCMT1, LMO7, DNAJC25-GNG10, VPS13D, CEP295, METTL9, DLAT, ACOT13, ARSA, KCTD21-AS1, FAM81A, RFFL, BBS1, PDP1, USP22, MYBL1, ACSL1, IGF2R, ZMYND12, GABARAP, STAG3L3, RASSF8-AS1, ENSG00000230185,
CIB1, ARMH1, CLCN3, CCDC85C, SYTL1, STT3A-AS1, LEMD2, TSPO, KIAA0319L, MRPS7, TMEM147, NBAS, VBP1, CREB1, TUSC1, OMA1, RCOR1, MYO5C, VPS9D1, STRN, SETD1A, ENSG00000270136, ENSG00000260519, CCDC150, RPL21,
OXR1, ZNF430, MACO1, TUFT1, GTF2H2C, SLC25A23, ENSG00000236514, MIR5087, NR4A2, PDCD5, RNF113A, DYNC1I1, ZNF778, PRCP, OTULIN, ALKBH1, C9, DIAPH1, ENSG00000267699, ENSG00000260927, AL121790.2, CNOT11, BAIAP2L1, NSD2, DNAAF4,
AC016738.1, SPOPL, PDE4A, S100PBP, FANK1, YIPF2, AFMID, UQCRB-AS1, RPS16, MKLN1, RPS8, MLPH, U2SURP-AS1, STX16-NPEPL1, KMT2C, DOCK9, COPS7A, ENSG00000259788, AC133552.5, ENSG00000200084, NOTUM, NOL7, VSNL1, TBC1D5, NFE2L3,
SDHAF2, STOML2, LOC105369885, MED28-DT, UBIAD1, GCNT1, RASGRF1, VPS35, CNOT7, NPHP1, TSPAN4, FRA10AC1, RNF220, ZNF485, TNK2, BRIX1, SLC5A1, GMPPB, ENSG00000228404, PCCB, ZBTB40, KPNB1-DT, MIR6068, BCL2L11, CLEC4OP,
MIR1302-3, RPS21, BMAL1, AC005540.1, FLCN, TALDO1, BORA, SNORD118, PIAS4, H2AC25, GRWD1, ENSG00000277602, TSPYL1, VAPA, MAP3K3, CCDC12, CCNY, USP7, RNU6-89P, ENSG00000213904, SEC61G, RPS10, ZGRF1, RPP30, MTSS2,
HSF2, SCARNA16, ENSG00000238045, DHDDS, SHH, NAPB, DDX23, CBY1, HOOK1, SNORD42B, SLC12A4, EXD2, ZKSCAN2, TIMM50, MAZ, CFAP68, ENSG00000279491, NOTCH1, SLC12A9-AS1, PTPRG, DAP3, DENND2B, UBFD1, ENSG00000261147, ARRDC4,
HAUS8, MRPL9, LYSMD3, RPS6KC1, NOC3L, SPAG7, PIP4P2, CLDN1, LOC388282, LYPLAL1, ENSG00000269549, ENSG00000283352, KLF13, SLC26A6, VSIG10, POLE, DHRS1, GGNBP2, TRIM29, HNRNPM, FAM234A, CCNO-DT, ENSG00000203761, ENSG00000256028, TM7SF3,
ZNF451, AC074050.2, ENSG00000170919, TXK, MRPS12, UBE2F-SCLY, TJP2, EEF1E1, BTBD10, SRPRB, ABCD3, GTPBP8, TRIB1, RSPH14, NDUFAF4, SCAMP2, GLOD4, MIR1915, ATR, MRPS31, PGGT1B, IPO7, ZNF841, NSRP1, RASD1,
CDK5R1, SLC35A4, ENSG00000243300, CCNI2, MAST4, ENSG00000206828, SKA1, CMC1, STEAP2, RMND5B, PARP10, POGK, AL360012.1, ENSG00000237436, ENSG00000240790, MYC, KDM3A, CDCA5, TMEM14B-DT, RPL26, CHKB-CPT1B, ENSG00000259347, YBX1, GAR1-DT, WDR70,
ENSG00000255121, ZNF770, FDXACB1, UCHL5, FDPS, AC124861.1, MAPK9, SLC4A1AP, ARHGEF1, TBC1D17, PTPA, ANKRD46, SFSWAP, FRG1, PPP5C, MCF2L, VMAC, CIAO2B, VPS25, CNOT1, EFNB2, RAMACL, PIAS3, AC012615.1, S100P,
DAB2, TEF, SLIRP-OT1, CLN3, MAP3K8, ACAP2, PLK3, DBNDD2, IKZF3, AP3B1, AD000671.3, CDR2, ZNF207, ARFGEF3, ATP8B1, LOC127814295, ATP5MC2, CAP1P2, ECE1, TVP23B, KCNIP2, FER1L4, RNF139, SUGP2, ARMH4,
FAM117B, PTPN1, MICAL1, DROSHA, ENSG00000272086, AC025162.2, DNM2, ENSG00000276609, SRP9, AC104564.3, DIDO1, EML6, ENSG00000255236, ENSG00000186854, ALDH18A1, PPP5D1P, ZNF546, PABIR1, JPT1, RBM4B, PHTF2, ACTMAP, BAIAP2-DT, PDIK1L, ADM,
AC231533.1, BCL7A, WDFY3, ATP5IF1, PTMA, RUMY2, C6orf141, ENSG00000228265, ENSG00000272679, ZNF57, POLR3A, ANKRD39, DBT, LOC100652758, CACNA1G, FAM111B, MEIS2, PGM2L1, DYNLT2, IMPDH1, PGC, ENSG00000231566, COQ7, MRPS15, CEACAM7,
MSX1, PCLO, MAPKAPK5, TFE3, PEX12, AC100835.1, CEP170, DCXR-DT, USP45, SLMAP, STXBP5, LOC124905119, SLC7A5P1, LOC107985532, CENPU, WDR18, SSBP3, KIF20A, CMC2, SMC1A, RRS1, BOLA1, ETV1, GDF5, ENSG00000271099,
ENSG00000226659, PI4K2B, FLVCR1, ACAT1, SLC25A19, TEFM, MECR, ZNF785, ZNF337-AS1, NT5DC3, ENSG00000260233, BICRA, MICA, RMI2, ZSCAN9, PPCS, PLSCR1, FNIP1, SECISBP2L, CEP290, AC009126.1, CALR, MYCBP2, FAM228B, CLIP1,
PPP2R5C, CUTC, ENSG00000258384, MRPL57, TMEM126A, AHI1, GRAMD1C, LANCL2, PIERCE1, ARHGAP45, ZNF649, METTL18, ENSG00000257303, ENSG00000282836, DMAP1, LSM12, PES1, ASAH2B, LIG4, LINC02343, NRARP, ENSG00000272162, WWC2-AS1, ASAH1, KRT7,
CDC42, ZNF44, NIPSNAP1, SLCO2B1, TIPARP, ENSG00000260342, WDFY1, MRPL4, LYRM4, ALDH6A1, USP3, MIR4674, SASS6, MAP4K3, CSRNP2, LRRC74B, MLEC, TNIP1, CCDC121, TRIM46, WDPCP, ESRRG, TRUB2, TSLIG3B, VPS11,
COMT, UCK1, PLEKHA8, SENP6, RNF125, TPRN, TCTN2, NDUFAF2, EXOSC6, YTHDC1, METTL25, GPRC5C, RPL24, NKIRAS2, MTFR1L, ZBTB4, ARPC5L, HYOU1, MARCHF6, NUMA1, EXTL3, NALT1, ZNF107, MIR759, TPP2,
CCDC148, CCZ1P1, NFKB2, SUN1, H2AJ, C21orf58, RGS16, IFT27, GJC3, EEF2K, RNF123, UBA52, DPP9, UNC13D, C8orf33, MICOS10, DCTN1, ZAR1L, HMG20B, SELENOH, ALDH3A2, ENSG00000256164, ENSG00000247199, GATA6-AS1, COPE,
DLGAP5, GID4, AC132872.1, METRNL, DDX19B, SSH2, PRR11, UBE2F, TTLL13, PLGRKT, FAHD1, MRPL27, AMN1, TMX2, FOS, DCUN1D3, PLS1, ENSG00000283590, ZNF547, RHOG, POLR1H, ENSG00000244649, ESS2, ABCA10, FKBP9,
SLC17A9, GALT, TIMM9, GOLGA7, AL161729.1, SNAP23, NPAT, ESRP1, DGUOK, PTCD3, URB2, SIRAL1, MARCHF8, CCN1, RAB3A, GFER, CTDNEP1, BPNT1, AP5Z1, EXOC2, KLHDC2, CALM1, SDC1, PPP2R3C, ZCRB1,
PRECSIT, SFR1, MT-TP, GOPC, ADPRS, ODAD1, ENSG00000255432, DELEC1, WDR81, RRM1, PCSK4, PRKCZ-DT, UBXN6, BBOF1, UGGT2, CTSD, DDX19A, SSR4, TGOLN2, MYH14, PRDX6, INTS1, LRRC24, ACY1, KHDC4,
CFLAR-AS1, PHF21A, AC010271.2, PNP, FKBP11, GEMIN4, AARS1, BSG, LMF2, P3H2, ENSG00000264920, AC007250.1, EXOSC8, TEPSIN, LAMA3, CCDC57, PSMA4, THAP10, TSC1, AC074044.1, GORAB, HDAC5, RNF14, PLK4, ADSL,
IZUMO4, TBCEL, TCAIM, ZNF267, PTOV1, C18orf54, SETD3, SYNCRIP, TRIM2, ZFYVE26, CDKN2C, H2AZ2-DT, GCHFR, DGKA, INTS6, LINC01392, RN7SL346P, GULP1, DDX55, ALDH4A1, CIAO1, EAPP, ENSG00000245322, MT1E, RNF121,
ACY3, PUS1, SLC30A6-DT, CRB3, PSMB9, GSE1, ZNF543, AGBL5, PEX39, COA4, CFAP52, PDE4DIPP6, STK35, SLC25A33, ENSG00000283549, SH3RF2, RANBP17, VANGL2, MCM7, TPM1, MAP2K5, ZNF142, MRPL15, MEPCE, GAS2L3,
SAMD13, SLC2A1, TMEM267, FEZ2, ZNF837, VPS13C, GON4L, ZCCHC8, MED27, CYBA, CCDC30, PPP1R13L, GRPEL1, MRPL3, AC083843.2, KLHDC4, FNIP2, LPGAT1, FOXA2, MPST, ARHGEF38, ZNF318, CASP2, AEN, AL732314.6,
LARP4B, MSANTD4, RNF7, ZNF697, RBM15, PCBP2, SLC9A5, BRD9, SLC1A5, RB1, CDC25A, ABL2, LRRC34, ANKRD27, CDCA7L, MCRIP2, ADNP2, C19orf53, PPFIA3, ENSG00000259316, GALNT18, ENSG00000204860, FRS3, AL023803.3, FHIT,
PRORP, UBE2G2, HEMK1, MMP15, RAB12, PRPF4, GCOM1, RNF145, SF3B6, ENSG00000230530, NEDD4, ZNF8-DT, HSPBP1, LINC01852, PAGR1, ARHGAP27, VEZF1, AGFG1, ZNF691, PABPC1, TBL1XR1, SPEN, GNE, NUFIP1, ERV3-1,
ENSG00000204709, PGAP3, ITGA3, LENG9, SPRYD7, CEP89, PGS1, LBR, PHF14, RPL32, UQCRQ, ATP13A1, IQCH, AC005288.1, DSC2, HPS3, LINC02015, ENSG00000261884, DNAJC21, HMGCS1, CSPP1, ENSG00000228293, TMEM214, DNAJB12, IDH3A,
ZNF432, ACP6, BOD1L1, MRPL36, KDM4D, SLC38A9, USP47, CTBP1, MOB4, SEC22B, BYSL, ENSG00000228917, ACVR1C, CSNK2B, DDX19A-DT, RAD51, MFN2, SLC35E2B, ATOSA, UHRF2, POLR1B, UBE2D1, CWC15, GNPAT, LOC105371006,
PGPEP1, ENSG00000268997, ZFAND6, KLHL2, SEC61G-DT, ATP6V1C1, NDOR1, MMADHC, ENSG00000228327, CEP41, TPK1, BAG4, ENSG00000261202, GSTO2, PRMT7, SREK1, ENSG00000130703, XPNPEP1, H4C5, MBTPS2, SHISA5, ENSG00000223478, ARFRP1, ZFP1, MMRN2,
TRIM14, NUP50, H2BC13, EXTL2, ENO1, FZD1, NDUFA2, H2AC17, OFD1, MRPS31P5, CARS2, ENSG00000242242, HELQ, FOXP2, GPR160, LETMD1, MFGE8, C11orf98, POLQ, RTCA, MIMS1, ZNF205, VASH2, TMEM135, TMEM30A-DT,
EIF5A2, METTL23, G6PC3, HACD2, R3HDM1, C18orf32, POLH, SNRPE, SIK2, OXSM, NOXA1, CEP126, ENSG00000233825, HTD2, ENSG00000258674, FOXA3, ENSG00000268133, TMEM51, SEMA6A, AC110769.2, HGS, VTI1B, AL355001.2, CD46, UBQLN2,
PFKFB4, DCTPP1, CCDC77, ADRM1, TBC1D2, RAC1, MROH6, TTYH3, MIB2, FUT8, ENSG00000279789, CENPP, NUP107, ARHGEF19, LIN37, JARID2-AS1, LINC00886, MRPS35, AKTIP, MIR210, ENSG00000272752, CSE1L-DT, PAFAH2, MAGI3, VPS53,
PLBD1-AS1, MIR3939, PGP, PYCR3, TSPOAP1-AS1, OAZ1, HOXA5, GRK6, DIABLO, TBPL1, SCRN2, UTP15, HNRNPL, INAVA, MINCR, PROS1, SLC68A1, TXNL1, IRAG1-AS1, C7orf25, MDP1, EPM2A-DT, AKAP17A, S100A10, RPL41,
ZFPL1, NECTIN3, APLP2, ERLIN2, ENSG00000258999, AKR1E2, VWA8-AS1, STXBP3, ENSG00000272980, SPDL1, FBXL19, CDC42EP4, ENSG00000236269, COTL1, ENSG00000259003, PLK1, USPL1, RPL22, PPP3CC, AOPEP, MYH10, H3C4, EXOSC3, MIR141, ZNF33A,
HDAC1, THAP6, AL109811.4, C1orf21, NFX1, ERICH6-AS1, XRCC6, AP4E1, RRBP1, MYO1E, ATG5, PLCH1, DYM, ITPRID2, GAN, COX8A, RPL34, ZRANB3, XTBD1, PIGH, APLF, LMBR1L, USP54, FOXK2, CLDN23,
ZNF687-AS1, GATA2, LINC02029, LRWD1, SMARCAD1, RPS10-NUDT3, BLZF1, H2BC9, POLD3, TRIQK, POLR2F, ENSG00000277782, ENSG00000267334, SEPHS1, CD274, VHL, ENSG00000258881, FAM21EP, ACYP1, ARL17B, LINC01978, ENSG00000223398, PPP1R3F, FAM216A, TMEM234,
ENSG00000277553, SNORA50C, DCAF11, LINC02352, PRPF3, LINC02709, TPT1, GTF2B, SNORD84, TTLL4, ATXN7L3B, SSU72, PLEKHH3, PGAM5, RPS25, RGS12, PTEN, PHLDA2, SLC25A51, COL1A1, VPS28, GATD1-DT, ENSG00000283515, ELP5, PIDD1,
IGFLR1, MRPL49, MTMR14, SLC30A5, PRRG2, ORMDL1, TMEM53, HSCB, PLEKHM3, DAXX, NECAP2, ENSG00000261420, MYL12A, FBF1, HMOX1, PHF13, ESYT1, PMVK, HEG1, NDUFAF5, ITFG2, MON1B, NUDCD2, COX18, AC064801.1,
MAPKBP1, ENSG00000004866, CELF1, NAGPA, RPS18, IGF1R, RHOF, CCR5AS, DOK4, TPST1, ZBTB7C, KAZALD1-DT, TOP3B, NECTIN1, BLTP3B, IDH3B, JRK, LINC01843, BZW2, GCC2, AC005523.1, PSME4, KIAA0753, ZNF609, GRIPAP1,
HILPDA-AS1, RNFT1-DT, MED23, ISLR2, TMEM150B, PSMD14, MTG1, LOC389602, NRAD1, CFTR, STX18-AS1, ZNF544, LOC107984643, NAPA, RPUSD4, ITGA6, CNPY4, ENSG00000280331, ENSG00000230834, AFF4-DT, ENSG00000229473, ENSG00000251396, FBXO33, PARK7, HNRNPC,
ZMPSTE24, TAF1B, PRCC, PPCDC, BICDL1, SNORD60, PPIA, ENSG00000223653, CKAP5, TPD52, LRRC14, THAP4, ZSWIM3, TIPRL, ECT2, CLCA4, UQCRH, DAP-DT, IKBIP, SFT2D2, PXMP4, RASSF6, CDH24, RPS14, ZNF91,
STXBP1, ENSG00000279446, MAP1S, MCM3AP, ENSG00000248092, PAXBP1, TINAGL1, CANT1, PANK4, SPAM1, MROH8, SWT1, RPLP2, ENSG00000273674, H4C2, TGM2, ATG4D, CUL3, OPA3, NKAPD1, CCDC167, NAMPT-AS1, MFSD12, EPS8L2, AC134772.1,
RSBN1L, TOP2A, Z97192.1, INO80B-WBP1, RPL23A, TEAD1, POLR2M, RING1, FZD2, CEP43, PRPF38A, AL360268.1, PHAF1, CBX4, POFUT3, AL451085.1, RNU1-38P, GNL1, FIBP, STRN4, ZFYVE27, RWDD1, TRBV14, LINC01091, KBTBD6-DT,
GCLM, AC018926.2, DLG2, ENSG00000230124, LYAR, UQCC4, PGD, LNCTAM34A, ENSG00000243498, PCCA, COG5, MCAT, PEPD, VPS8, CORO7, MIR4519, MAPDA, BCAP29, SORT1, UBE2V1, ENSG00000251131, CEBPG, NOC2L, PNPLA2, AC093249.2,
SFXN3, LOC124902769, PPP1R16A, ZNF3, AHDC1, FAM32A, TXNDC15, DCUN1D4, DPP3, ENSG00000273184, LINC01128, TRAF3IP2, BRCA2, COPS5, ENSG00000248461, TMEM134, ARL8B, HSD17B8, TMEM106B, FSAF1, SF3B5, ZNHIT3, TAF15, UBE2Z, MPPE1,
REXO5, STEAP2-AS1, AC010654.1, RBM47, PHF5A, UBXN2B, ENSG00000163156, NDRG4, CDK13, VMA12, CDK5, ENKUR, FUCA2, ACER2, DDX49, ENSG00000226330, AL359711.2, CPEB3, PRADC1, RBM15-AS1, TAF5L, RBBP4, LZTS2, ZNF284, NEK9,
SFXN5, B4GALT3, TMEM126B, ROBO3, DYRK1B, TES, ENSG00000256500, CDK5RAP1, C19orf47, UHRF1, VTA1, FOXRED1, GNAL, NEURL2, TTLL7, ITGB5, TMEM167A, HAS2, STAT6, FSD1L, ENSG00000279879, WDR12, LOC105372480, PNN, DHX57,
SLTM, ATOX1, DPP8, DRAP1, ENSG00000259349, PPA2, TNFRSF21, MAP3K5, MAOA, PPIL4, PIK3AP1, LAMTOR2, ABCB9, MARCHF3, FUS, AL138762.1, EFCAB14, LINC02175, MRPL50, RIF1, RIC8B, SLPI, ATAD3B, ZNF833P, JMJD4,
ATP9B, KLHL17, ENSG00000226900, STAG3L5P, ENSG00000250600, SLC38A12, TPRG1L, TXNRD2, RHOB, MYLIP, ENSG00000202360, MAN2C1, DR1, PPP6R1, RAB11B-AS1, CPNE1, CCNF, STYXL1, ADAMTSL5, BRMS1L, RNF216, NUCB2, GPR176, AC118553.1, APPL2,
CCDC51, RITA1, NOL11, RBIS, VPS37B, KDM6B, SPNS2, CDKL5, FFAR4, FAM110A, ST7-OT4, LOC102723834, AL138966.2, AP000769.2, EIF4A3, CEBPZ, SNX12, EEF1B2, TOB2, SPRED2, GNB1, NUP205, RMP24, SPAG8, TUBG1,
DDX5, SPATA17, METTL22, AC145285.3, FRMD3, HIBCH, SYT8, DDAH2, MCM6, SLC1A4, CNDP2, CATSPERG, HRK, SEPTIN8, NCAPG2, MTIF2, IPO9-AS1, ANKRD11, MAFB, ATF4, AL807740.1, SEC61A1, PDGFA, SMAD1, PCGF2,
PIKFYVE, KATNBL1, AC087388.1, YY1, AC011815.1, IL1R1, AC011468.5, ENSG00000279601, BRSK2, GCLC, FAF1, TMOD3, COXFA4L3, SLCO4A1, ZGPAT, MAX, BOD1, KNL1, CYB561D2, C6orf47, SCUBE2, MIA3, ENSG00000272556, ENHO, CATSPERD,
AC020910.5, TOLLIP, WBP4, UBAC2-AS1, NOP2, MIA2, HPCAL1, RRP8, SAMD12, ORC3, HINT3, EEFSEC, SRSF5, TPCN2, AP000894.4, NAA40, BCL2L13, RAB21, ATM, SPEF1, NFKBIB, FARSA, PABPC4, ADGRF3, CEMIP2,
SOX9, LINC01547, ARMC10, DPF1, ENSG00000184220, RBFOX2, SHKBP1, UBE2A, MIR615, ABCF1, TMEM65, CPSF2, SNHG7, AC006026.3, ENSG00000244513, AKR1D1, PNPO, GINS4, TRA2B, EIF2B1, ENOPH1, HOOK2, TARS2, ENSG00000260657, ZG16B,
ENSG00000283635, METTL17, SPON2, REPIN1, ZNF563, MTFR2, LMAN2, ENSG00000259424, TBC1D8-AS1, CHIT1, BLOC1S5-TXNDC5, CRTC3-AS1, RPN1, DECR2, SNORD50B, OARD1, SLC25A3, RILP, INSR, KAT7, TMPRSS13, TBL2, RAB4A-AS1, FCHSD2, MEMO1,
ENSG00000267395, DAB2IP, AL109945.1, ZNF84-DT, ERI3, ENSG00000272459, LOC105371062, SP4, MRM1, ABLIM1, TINF2, DHRS11, GLYATL1-AS1, CUL7, HRAS, RPA1, XPO1, C3orf38, CT75, HNRNPDL, MORF4L2, RANBP1, LOC105370047, MPV17L2, BCAS2,
CARD10, TFIP11, AC073508.3, ENSG00000248740, USP4, NUDT1, NOL4L, LAMTOR5, PHF3, MYCBP, RINT1, CBX8, AFF4, AP3D1, NUP98, TATDN1, DBF4, ZNF446, TNPO3, ENSG00000281311, TRMT44, PIK3R1, CTCF, DDX59, C19orf44,
H3-3A, ENSG00000277922, LZIC, PCM1, C1orf21-DT, SUB1, TRAF3IP2-AS1, UBE2Q2P1, PIP5KL1, HPCA, AP001437.1, LAMTOR3, AC002310.4, SSH1, NSD3, ENSG00000258539, BTBD7, PRMT2IP, MIR3124, PTGES2-DT, INPP5F, PARN, SNORA13, LINC01126, LOC124901582,
PRMT9, OSBP, ZC3H13, SLC50A1, RAP2B, HS1BP3, SNAPC3, ZZEF1, MINDY2, AF129075.2, EBLN3P, PSME2, WDR90, CENPL, RNF185, B3GAT3, BIRC2, ENSG00000249141, RTN4IP1, AP003419.2, RXYLT1, AC010198.1, ENSG00000224897, TTF2, RANGAP1,
POU2AF1, ENSG00000277583, FUBP3, MRPL46, VCP, MAP4, RN7SL832P, AVPR1B, PTPRH, ENSG00000231468, KLHL27, EIF3A, CEP120, ENSG00000215067, RHBDF1, EXOC4, RND3, NPIPB2, YWHAB, RNF38, HARS1, HPGD, HOXA10, TMED9, ALG5,
MAPK12, CAVIN3, VAPB, PTAR1, ENSG00000263809, AL121890.5, RALY, RECQL4, ENSG00000272523, CENPK, ENSG00000279799, CERS5, RNF181, SLC30A1, RNF144B, PCBP1-AS1, TOMM5, NUTF2, RAB5C, TM9SF2, AAMDC, PSMD11, ZKSCAN4, ATXN1L, ENSG00000233058,
TMEM175, COX10, WDR5B-DT, TANK, ROGDI, FRMD6, MIRLET7IHG, UNC79, FBXL9P, ENSG00000236519, TMEM170A, RFX4, RAB18, IFT56, RAB30, RBM12, NAPEPLD, TRCR1, ITGA2, NXF1, FAM186A, ADAR, LOC124902280, PLCB3, ZNF410,
KRAS, SMG5, ENSG00000245904, MYO1D, CLCF1, DHX15, SRI, ENSG00000250222, LINC01990, STK3, TRMT11, ATPSCKMT, PPP2R5E, AGPAT5, DAZAP2, DIS3, PAQR5, SACK1A, AC013565.3, BBS7, RABGGTA, ARID4A, CEP164, ENSG00000229666, NUDT16L1,
ENSG00000237879, SLCO5A1, HSD17B6, ENSG00000234678, SRGAP3, ENSG00000260170, CPVL, AC009133.2, COMMD10, STX1B, LIN7C, CCNK, EVA1A-AS, PREP, WWP2, MPZL2, ENTPD5, SNORD48, MUC13, SEH1L, CARNMT1, SPAG9, NT5C2, SPNS3, SAP30BP,
FZR1, AC006449.6, LOC101929698, ZNF805, CHTOP, PRDX3, C1GALT1C1L, LINC00479, CDC40, CD72, ATP6V1G2-DDX39B, FBXO4, NCLN, HINT1, CENPT, EGLN3, IDH3G, USP39, PHF8, ENSG00000224358, ATF7, AKIRIN2, TCF3, RNF166, CDC37L1-DT,
KIF23, ENSG00000224647, TRAPPC9, SACK1E, TBC1D22B, TOR2A, SUGCT, KIAA0586, AC104521.1, DDOST, TACO1, ENSG00000272916, ADNP, APPBP2, STEEP1, NOL9, MPHOSPH10, ENSG00000263917, LTO1, ENSG00000265818, COPS2, ENSG00000273004, USP12, AP2B1, LOC100287808,
FRG1CP, DPH7, PALB2, MEX3B, TMX2-CTNND1, ENSG00000259251, KLC4, STMN1, RLF, APTR, SGTA, RHEB, GGCX, DOK1, OTUB1, WDCP, TMEM131, CLOCK, UBE2G1, RPL28, AC090844.2, TYW5, PER1, SPHK2, CUL4B,
CTSA, ZNF441, CNOT6, MTF1, NOVA1, SLX4IP, PPP1R2, TMCO4, TAP1, ARL6IP4, ENSG00000254678, ANKRD37, TBC1D16, HLA-A, SULF2, H4C13, MANEAL, AC073263.2, ZNF213, NDUFS7, GALK2, WASL-DT, SNCAIP-AS3, SH3BGRL2, ROMO1,
REV3L, COPZ1, THYN1, GTF2IP12, DAP, ENSG00000279584, E2F1, CYP39A1, HNRNPA2B1, RBM18, GOT1-DT, IRGQ, SLBP, ENSG00000181222, DUSP3, ZNF233, JMJD6, LOC105372710, METTL5, KIAA1217, AC242426.2, EPG5, TDRD3, ONECUT2, C1QTNF6,
AC079907.1, RABEP2, NUDT21, ZBTB5, DDX42, BAIAP3, HABP4, HCG15, DYNC1LI2, RELT, UNK, CENPN, ZBTB18, BRIP1, SNORD104, COQ5, CWC27, EMX1, DDX52, C11orf24, AL031432.3, MAT2B, ARMC1, SPIN1, NINJ1,
SMARCD1, MTRES1, ATP5ME, DHTKD1, RAB1A, ZNF680, H2AC10P, H4C12, NAGA, FER, ZNF519, SETDB1, Metazoa_SRP, AC020659.2, RPS6, ENSG00000230658, SLC28A2-AS1, RFXANK, ANP32E, PPP2R5D, GPN1, AL161937.1, TOR1A, CDIPT, SKAP1,
MIR4757, CKLF-CMTM1, GLO1, HDAC4-AS1, KLF6, SND1, MED13, CNOT12, RNVU1-6, IL1RN, G6PD, DNAAF11, SEC24B, AANAT, PXYLP1, HSD11B2, CLK1, PCNP, MEST, TXN, LPXN, NSMAF, HSPA5-DT, RTN4R, SNX19,
LPAR6, CNBP, HMGXB4, ENSG00000277108, SNORD43, AHNAK2, SMKR1, PRR14, INTS3, DPY19L4, GMDS, LLGL2, CTSH, ZNF556, RMND5A, CMTR2, TESMIN, DUS4L, RCL1, RNA5SP448, TTC5, REXO1, MAPKAPK3, CLINT1, MORN4,
SLC22A4, DLG5, IPO4, ABCD1, RN7SL653P, MORC4, LOC124901990, MARF1, BSN-DT, UBE2D2, MIR3659HG, PKP2, ARIH1, ZBTB3, PELATON, HSPA14, PTBP1, COMMD6, SLC39A9, ENSG00000271443, TLE1, HMGB1, SNORD46, CDR2-DT, DPEP1,
MRM3, EPOR, COX5A, METRN, EIF2B3, USP19, SGMS1, TTC19, RELL1, ZNF700, LINC02987, TRNAU1AP, NAA38, PSMD12, ARHGEF26, ZNF77, LRP11-AS1, DENND4A, PSMC4, EARS2, SLX9, DMBT1, C9orf163, GDPGP1, NUAK2,
DDX21, ZNF764, RPAP2, ZDHHC21, RFC2, ALKBH6, EDF1, EIF1AD, LINC02742, YY1AP1, OGT, STIL, ZBTB43, COMMD1, IQCH-AS1, RBM6, TOMM22, RBM25, ATP5F1B, MIR7-3, ENSG00000250770, ENSG00000237854, MIR762HG, BTG3, ERMP1,
FRG1-DT, TMOD1, RPS3, GIT1, MROH1, DCP2, ELAC1, ENSG00000251445, SPTBN1, FAAH2, BAK1, ENSG00000255641, POM121C, ARFGEF1-DT, MT2A, SORBS1, CPB2-AS1, EXPH5, DEPDC5, PAF1, CSTB, ENSG00000266929, ARHGAP26, DCAF15, DEGS2,
PTRHD1, C5orf63, IGSF9, CRACR2A, ZC3HAV1, MIR6853, CCNL1, DOCK4, C11orf40, FAM13B, GGCT, VPS37A, DDX41, DNAJB5, RNASEH2C, UFC1, HDHD2, CCT5, SPRED1, HGH1, ZNHIT2, TSEN2, EMSY, OAZ3, MRPS27,
TNKS, ENSG00000255508, CS, MAPK6-DT, EEF1A1P23, MRPL24, ZNF433, TFPT, RNF128, ODF2, MED25, PPP1R37, LNPEP, SETD2, ENSG00000236751, AUP1, MAP3K1, UBE2B, RTL8A, INHBA, SGK1, NHP2, WDR62, DENR, TMEM209,
PLA2G4B, VPS13B, MYH9, CLN6, RAB6A, TIPE1, MPLKIP, TMEM70, NR2F2, SLC9B1, CHCHD6, ENSG00000164053, TRMT10C, PA2G4, RN7SL648P, PPP3R1, ME2, SEPTIN7P2, RNPEP, AP2A1, ADAM15, RNF169, H2AC7, AC012358.3, RBM39,
C19orf33, TRIM13, TBC1D23, ELAC2, MYT1, ANKZF1, FLNA, GUF1, EPS8L1, TRIM23, THOC1, NEAT1, NUF2, R3HDM2-DT, MED24, MGST1, H1-3, GAK, ENSG00000254732, PRELID1, MYL12B, PPP1R3D, ENSG00000260000, GEMIN8, UBAP2,
ENSG00000272139, ELOB, RBM8A, LMCD1, PSMC3IP, SLC60A1, BICRA-AS2, CAT, DCAKD, TFDP2, GRHL3, JPX, APOBEC3B, TM9SF4, UMAD1, CDC26, ENSG00000267581, TRMT112, MIR3189, NWD1, ENSG00000245750, TEAD4, ZFHX3-AS1, MDC1, NUBP2,
PLAG1, CEPT1, AC245052.1, SERF2, SHISA4, PITX2, LOC100996437, ENSG00000261423, HR, USP31, TMEM242, NCBP2AS2, EVI5L, RPL35, TAS1R1, AL365436.2, NOM1, NFAT5, SNHG4, DCAF1, CDT1, WDR11, FBXO38, ENSG00000272967, PSMA1,
RAB5A, ENSG00000279063, CRKL, LINC00629, TMEM11, E4F1, TPD52L1, RTF1, NIPA1, CUL4A, CSF2, HMGN2, OGFOD2, CREBZF, PDE8A, TDG, EMC9, CHMP2A, ENSG00000264545, CHIC2, G3BP1, MSTO1, ATAD2, NAP1L4, C11orf65,
LOC101929566, ENSG00000169093, PHF23, SH3TC2, ZBED5, RAD51B, CYP26A1, UBA5, SPTSSA, RRM2, NUP160, ENSG00000241146, PTK7, ZNF202, ZDHHC13, ANKRD23, ADCK5, GATD1, TFEB, AC020891.1, DBI, CBLL1, RNF24, ENSG00000237301, AC022916.1,
TUT7, HIGD2A, NDUFS4, ZNF586, ENSG00000258465, SEPTIN5, S100A2, GPR137, TEX38, TNFRSF10A, NDUFC2-KCTD14, FRAT2, HIVEP2, BIVM, TAX1BP1-AS1, ZNF487, ACO2, TAF13, ENSG00000253618, NUCKS1, ENSG00000274836, WFS1, H2BC15, IDH1, SREK1IP1,
CCDC78, ENSG00000262879, DNAJC3, GNAI2, ACLY, RPL18, ZC3H18, INTS15, H3C6, NCDN, DNAJA3, LYPLAL1-DT, LOC105372295, SLC71A3P, WDR83OS, SH3BP5L, H2AC12, SLC60A2-DT, DMTF1, TMEM9, FAM193B, INIP, ENSG00000280152, TSTD2, PRR5L,
CDC45, CCHCR1, LOC105370921, PEX11A, RNVU1-4, DNAJC30, ZFP90, FNTA, TRAPPC2L, DDA1, MRPL52, PRSS3, ENSG00000250299, HOXA3, DENND6A-DT, MID1IP1, STPG4, TLCD2, ALG6, KCTD9, ENSG00000259595, ERP29, SRF, PGBD2, SIX5,
GALNT10, NADK, PLEC, HDAC4, TASP1, RAB31, RERE, SCARF2, FAM110C, MIR22HG, GLUD1, OPA1, CHD1, SLCO4A1-AS1, WDR83, JPT2, BIRC3, ENSG00000253882, MRRF, FMC1-LUC7L2, NEK4, MTERF1, POLR3F, SAP130, RPL27,
MTFMT, ABLIM3, SNIP1, CENPM, ECD, RNU6-1, SLIRP, MGRN1, INKA2, ATP23, ENSG00000259467, LOC100507250, ENSG00000225511, NDUFA6-DT, FOXO3, SCARB2, FAAP24, FBXL13, NUP54, OSBPL8, ECSIT, RINL, ENSG00000268870, ENSG00000246250, CASZ1,
ZNF765, ZCWPW1, EMC7, AC022154.1, ID2, PGCKA1, SELENOW, ESAM-AS1, H2BC26, AAAS, UBA2, ALKBH3, ANK3, PMS2CL, B4GALT7, GIHCG, THUMPD1, LRP2BP, AC100793.2, ERP44, ACTG1P25, GBA1LP, ENSG00000272104, PITX1, METAP1D,
TOMM34, ENO3, KRTCAP2, C16orf46, C14orf93, ENSG00000267321, YPEL5, CAAP1, LIG1, BLOC1S6, SMIM29, GATAD1, NTSR1, C2CD4A, SPAG1, MED29, GALNT8, L3MBTL3, ENSG00000214439, ATP2A2, MRPL53, FBXO36, ACKR2, ESAM, CHCHD2,
ATPAF1, PSMB10, NCOA2, SUCLA2, NDUFA12, BAG5, CCDC174, ENSG00000254670, ENSG00000279602, AC104123.1, VPS35L, ENSG00000260669, NSMCE3, CCDC146, TLDC2, ZEB1, CREB3L2, FGD2, SEC62, CEP350, BBOX1, NPEPPS, FAM91A1, HDGFL2, ALAD,
DDIAS, CD200, LINC02280, CTNNBL1, FAM3C, HEATR1, NMRAL1, ZCCHC4, SMC3, GCA, EIF3J, ENSG00000235944, CDIN1, AC087752.3, AATF, NEO1, PKP4, C1orf56, EME1, SCAI, RB1CC1, TTC7A, UTP11, KIAA1958, TADA3,
ENSG00000256943, HAUS4, IQCC, METTL2B, OTUD6B-AS1, ENSG00000280129, VARS1, PRNP, SEC24B-AS1, CASD1, ABTB1, CAV1, EGR4, MSANTD2, ENSG00000144455, ACAD9, ZDHHC20, SNAP47, AC093904.1, HIST1H3B, AC012409.1, MAPK10, GOLGA8B, MRPS30, RN7SL736P,
TAF5, PIMREG, DNMT1, ZNF8, LIN52, HSP90AA1, SH3D19, CAPN8, ENSG00000260729, SRM, ZCCHC9, NIPAL2, RNFT2, RARS1, ENSG00000225880, TBC1D22A, NF2, NOCT, SRC, TNFRSF10A-DT, AL023693.1, RAB37, LACTB2, FAM13A, UBE4A,
PTPN13, PDS5B, BCAN-AS2, NEK11, DUS1L, ABCC5, SNORD27, PPFIA1, C1orf105, BTBD8, TSACC, PHF1, TM4SF4, ATAD3A, POLDIP2, BRI3BP, DNMT3A, AC243571.2, ATP1A1, MACIR, DRG2, CPNE8, ZNF516, ENSG00000267314, RRAGC-DT,
UAP1L1, VIRMA, TM2D3, PHYHIP, DMXL1, MDH2, TTLL12, TAF6L, TAGLN2, RRAS, RASSF7, P2RY2, ANKHD1-DT, ENSG00000255568, ACP2, ENSG00000260992, FADS1, OSBPL11, RNU5B-1, E2F2, WASHC2A, CDC123, CCNB1, HMGN3, MINK1,
RAD18, THUMPD3, BRPF1, GLCE, RGS3, RGS20, REX1BD, MBNL3, BMS1P4, PRR15L, CAPZA2, CD58, LRRC56, STRA6, DYNC1LI2-DT, ZFHX3, LOC105274304, LUC7L2, TUBA4A, HMCES, MYG1, HDHD5, ENSG00000260498, EMG1, LINC00639,
TENT5B, ZNF212, FLOT1, PIGS, GPBP1L1, AHRR, AC245140.2, ENDOD1, TRAF4, KLHL7, SLC3A2, INTU, BLTP3B-DT, ENSG00000223745, MEGF9, UFD1, BOLA3-DT, BPI, ZNF564, ATP5MK, SQSTM1, PACRGL, DDX54, SRRM5, FPR1,
TMTC4, SLC33A1, SURF1, RAD23B, MIEF2, PLPBP, FOXL1, ZNF589, RBM34, TRMT10A, CRY2, RAB3GAP1, MCEE, RRP1B, ATG101, PSMF1, SEC23A, WARS2-AS1, MRPL38, TRAPPC13, CDKL3, ATP6V0D1, MED22, SHCBP1, PLEKHA8P1,
TRAF7, SLC52A2, MVK, AC005759.1, GAB1, AL158151.3, ITGA7, RAB30-DT, ENSG00000279859, HMGCL, ZDHHC16, SMG7, ENSG00000247844, ZNF354A, TACC1, ZNF789, MTF2, ENSG00000260572, AL132712.1, KANK2, LYRM7, GADD45B, H2BC12, ENSG00000167774, RBMXL1,
ZNF81, CD63-AS1, MAIP1, FBXL5, ENSG00000255292, WDR87, CNNM4, TSC2, TRMT10B, MRPL22, KCTD12, ENSG00000271430, CCDC124, ENSG00000253552, MIR3143, CLN5, TOX4, CPT1A, ENSG00000239969, MIDN, NLK, SMPD3, WAC, FGF9, CDKN2A,
GHDC, PIK3CA, ENSG00000262660, NFATC4, LOC124900339, COG2, NAA60, SCRT1, UBE2C, CCDC39-AS1, TMED7, XBP1, ABCA15P, SNHG29, ENSG00000240050, UQCC2, AC004839.2, RPAP1, GTF3C3, DAGLB, CCT6B, TMEM52, FNBP4, ACAT2, MPZL1,
CNIH1, ENSG00000260219, ISG20, DOP1B, COPS4, AUH, ENSG00000275645, SUPT5H, RNFT1, UBE2L3, EEIG2, AURKB, WASHC2FP, TTC4, PDZD7, YIF1A, CCDC106, CILK1, RBBP6, ENSG00000266824, PJA2, TIGD2, TMEM187, TYK2, ENTPD7,
AL691482.3, LINC00466, MTO1, CAD, TTC33, TBC1D13, PLCL2, ENSG00000137843, RBBP8NL, ENSG00000248101, RCHY1, MRPS33, ERVK3-1, NADK2, MXD3, AC104187.1, HAGHL, VWA3A, SLF2, PICALM, TMEM120A, DGCR8, BDNF-AS, KRT19, ZNF101,
GLRX5, MRFAP1, ENSG00000253582, ENSG00000115239, ALOX12B, CSNK1G2, ENSG00000278050, SEPTIN4-AS1, INTS4, ENSG00000227492, ZNF211, JAK2, TMEM18, MAK16, MAP3K9-DT, PARP1, SPRING1, MTHFR, TRIM56, PLA2R1, AL157813.1, SIVA1, ENSG00000239523, SEPTIN11, AC010325.2,
ENSG00000279865, EIF4E, ENSG00000274430, ZNHIT6, ZNF565, FALEC, NDUFA11, SAMD10, TMEM14A, ENSG00000272273, ZFP36, PSMB5, H2AZ2, FXYD6-AS1, NOC4L, CCDC125, STX10, ATG16L1, HOXB9, ZNF714, SLC25A28, SNX1, TNNT1, LINC01132, RNVU1-27,
LRFN4, FARS2, WRAP73, CHD1L, S100A13, EIF5A, HECTD3, MED20, PHRF1, PRKRA, ARHGAP33, NELFE, ENSG00000255507, SNRPD3, NR2F6, PSEN1, RAE1, REXO4, RANBP2, RPL13, ENSG00000273433, SCAND1, MIPEP, ZKSCAN2-DT, PFDN5,
TMX1, NVL, ZBTB17, ACTL6A, TMA16, TBL3, HCG27, RAB17-DT, ENSG00000261575, NELFB, NDUFV2-AS1, NPAS1, AGAP3, TRPC4AP, CCDC40, UQCC3, UNC45A, TMEM147-AS1, NUP42, ENSG00000227110, EIF4E2, TGFBI, SNORD55, ATAD1, ENSG00000275646
